PROPICONAZOLE
Homo sapiens, DGIdb

Targets (4):
- AR (androgen receptor): DTC
- HSP90AA1 (heat shock protein 90 alpha family class A member 1): DTC
- NFE2L2 (NFE2 like bZIP transcription factor 2): DTC
- VDR (vitamin D receptor): DTC
